Disease: infantile osteopetrosis with neuroaxonal dysplasia
Species: Homo sapiens
Database: GenCC gene-disease validity submissions
Identifier: MONDO:0010866

Genes (1):
- BORCS5 (BLOC-1 related complex subunit 5): supportive (autosomal recessive, Orphanet) PMID:40621786
